RP11-383C5.4
Homo sapiens, miEAA, NPInter mature

microRNAs (32):
hsa-miR-130a-3p, hsa-miR-1306-3p, hsa-miR-199b-5p, hsa-miR-3666, hsa-miR-365b-3p, hsa-miR-301a-3p, hsa-miR-326, hsa-miR-384, hsa-miR-211-3p, hsa-miR-365a-3p, hsa-miR-342-3p, hsa-miR-152-3p, hsa-miR-301b-3p, hsa-miR-6504-3p, hsa-miR-330-3p, hsa-miR-4295, hsa-miR-409-5p, hsa-miR-218-1-3p, hsa-miR-22-3p, hsa-miR-149-3p, hsa-miR-7-2-3p, hsa-miR-27b-3p, hsa-miR-3064-3p, hsa-miR-204-3p, hsa-miR-454-3p,
hsa-miR-129-2-3p, hsa-miR-130b-3p, hsa-miR-199a-5p, hsa-miR-106a-3p, hsa-miR-129-5p, hsa-miR-138-2-3p, hsa-miR-335-3p
